# Dyslexia

Organism: Homo sapiens
Source: Enrichr library PhenGenI Association 2021
Set type: genes mapped to variants associated with a trait
Resource: https://www.ncbi.nlm.nih.gov/gap/phegeni

Genes (12):
PSMC1P12, PAMR1, VGLL4, FBXL18, MYH3, SCO1, LOC102723560, LINC00673, MNS1, TEX9, PCSK6, RNA5SP56
